Organism: Homo sapiens
Source: Harmonizome dataset HMDB Metabolites of Enzymes
Set type: metabolite
Association: protein-metabolite associations by manual literature curation
Measurement: association by literature curation

Genes (34):
APOA1, APOA4, APOA5, APOB, APOC3, APOE, CD36, CEL, CES1, CETP, CPT1A, CPT1B, CPT2, DGAT1, DGAT2, LIPA, LIPC, LIPE, LIPF, LIPG, LPL, MGLL, MOGAT1, MOGAT2, MOGAT3,
MTTP, P4HB, PLB1, PNLIP, PNLIPRP1, PNLIPRP2, PNPLA3, PNPLA4, SLC27A1

Gene set: TG(22:4(7Z,10Z,13Z,16Z)/18:1(9Z)/22:5(7Z,10Z,13Z,16Z,19Z))
Link: http://www.hmdb.ca/metabolites/HMDB54736
